# UGGAGAU

Organism: Homo sapiens
Source: miEAA, miRBase Seed family mature

microRNAs (2):
hsa-miR-1270, hsa-miR-620
